# PMC6744561-41467 2019 12125 MOESM7 ESM.xlsx-BRCA2 156 TCF7 Rep1 Sorted peak-Gene Name TCF7

Organism: Homo sapiens
Source: Enrichr library Rummagene transcription factors
Set type: gene sets mined from supplementary tables of open-access papers
Resource: https://rummagene.com/

Genes (326):
RFX7 CLCA4 TMEM50B ITGB3BP VIT SDCBP ADRA1D FANCD2OS FOXE1 OTX2 YBX1 KIF4B DNMT3A CWH43 COBL GSR PPP4R3C B3GNT5 SLC2A9 OGDH SMIM8 STK35 EPHA6 CSPP1 CENPF
TBX15 SLC25A10 SUCLG2 GYPC MBNL1 CNOT3 RAB11FIP3 WRAP73 SPEN C1QL1 PLEKHH1 TMEM116 JPH4 PDZD7 BMI1 OLFML2A SCAI UBN2 MTURN BCAP29 NPY4R ELOVL6 DMRTA1 PTMA ZZZ3
CACNB4 TMEM174 ERICH1 TPTE2 ZBTB14 TRPM4 TFAP2E KAT6B ZDHHC9 GNA12 SGPP1 SNAPC1 SMAD7 RIPK2 RPL15 DBNDD2 ATXN1 SSMEM1 PDXDC2P PDXDC1 ACSS1 STARD3NL YAF2 SALL3 DCAF12L1
EZHIP SLC10A4 CHAC2 ATP6V0A2 VPS54 APLN IDS LCORL NSMAF INTS6 MECP2 DNMBP CREB3 ST6GALNAC3 LRG1 KLF4 NPY4R2 RPRML TLX3 MAGEL2 PLOD2 SLC17A7 SOCS3 PHF21B C2CD4B
SPRY2 MTNR1B GPR39 FOXP2 CLEC18A COL16A1 MYH14 RAB23 SLIT2 R3HCC1 SPAG9 ALDH1B1 TBX19 GATA2 UNC13B DYNLRB1 RGS10 PDZD2 PAIP2 SAMD14 LARP1 PSAP TNFSF11 GLUD2 CSNK1A1
KIF4A HINT3 DACT1 GPR25 CNMD DMRTA2 LPGAT1 LEMD2 BAHCC1 NCKAP1L GRHL1 ACTG1 ROBO2 ABHD6 GLUD1 SYNRG TSPAN4 DNAJC1 PAPPA2 PRR12 TPTE DAB2IP CYFIP2 CDH7 GNAS
FZD2 RREB1 NXT2 CDKL2 BBX IL24 OPHN1 HMGN1 WDR47 HIVEP2 GATM USP3 PPM1B SARAF ST14 PDCD2 GSTO1 ARHGAP22 TTC8 ZNF865 RGS7 NTMT1 RRP8 ADAMTS14 GPHRB
DUSP3 NR4A1 UBE2E3 CDKN2AIP GPHRA CEP162 TP53I11 SCGB1C2 GTF3A CATSPER2 VTI1B ZNF516 FGF4 ZNF575 CSMD1 FKBP5 DDX18 PXDC1 PLIN5 SLC35F2 KBTBD11 CIB1 ING5 RAB31 JADE1
CDH11 AP5Z1 RNF19A WAC MMD DERPC CACNA1G PAFAH1B1 SOCS1 IRS4 SLC25A16 ZIC4 NIPAL4 ZYG11A SMARCC1 CES1 TMPRSS2 MCUR1 SMIM20 PRDM10 IRF7 NLGN1 DIXDC1 CCDC149 OPCML
SPSB4 POU4F2 NBAS LMNTD1 PLAGL1 TBC1D5 RAB3IP RANBP2 TBC1D9 EEF1D AGMO BEND5 WARS2 NFYA SPPL3 RFPL4B AXIN2 ENTREP2 DEDD2 PCTP CUL1 SH3PXD2B KLHL14 ZNF775 PDGFD
RAB11FIP5 ALPK1 JARID2 MBTPS2 CD82 CELF4 WSCD1 BNC2 FAT1 TAF10 CNIH4 SH2B3 TSPAN8 PHIP LRRC72 FANK1 ARC THNSL2 FGF8 SEMA3D LRFN5 AGTR1 DCAF12L2 TRIM8 GADD45B
GABRA5 EPPK1 HTATSF1 TCF7 KRT1 DYNC2I1 FOXD2 TASOR2 YWHAH CHST2 ATP6V1C2 FGGY CDYL2 ITM2A DPYSL4 GRHL2 SH3RF3 PALM2AKAP2 ALDH1A3 NUDT18 SCGB1C1 RBKS BHLHA9 KL ARX
PLXNB1 PLEKHA3 PSMB7 KCND3 SLC19A1 KCNN3 TMEM214 CES1P1 CLINT1 CLEC18B BLOC1S2 NUAK1 SLC17A5 MEX3B CHTF8 LBH REPS2 CLEC18C COMMD3-BMI1 BCL2L11 F7 SS18 PIWIL1 BTAF1 USP22
RPTN

Study: PMC6744561
